Phyllodes Tumor
Homo sapiens, Comparative Toxicogenomics Database

Identifier: MESH:D003557

Marker or mechanism genes (5):
- SETD2 (SET domain containing 2, histone lysine methyltransferase): PMID 26437033
- KMT2D (lysine methyltransferase 2D): PMID 26437033
- FLNA (filamin A): PMID 26437033
- RARA (retinoic acid receptor alpha): PMID 26437033
- MED12 (mediator complex subunit 12): PMID 26437033
